# Diamond-Blackfan anemia

Organism: Danio rerio
Source: Alliance of Genome Resources disease annotations
Evidence codes: IC inferred by curator; IEA electronic annotation; TAS traceable author statement

A pure red-cell aplasia that is characterized by anemia (low red blood cell counts) with decreased erythroid progenitors in the bone marrow and has material basis insufficient levels of red blood cells due to bone marrow dysfunction.

Associated genes (20):
- rps26l (ribosomal protein S26, like): implicated via orthology, IEA based on RpS26 (Dme)
- rpl11 (ribosomal protein L11): implicated, TAS (hi3820bTg) PMID:26109203; TAS (hi3820bTg) PMID:29225165; TAS (hi3820bTg) PMID:29581525; 5 more
- epoa (erythropoietin a): implicated, TAS (szy8) PMID:38450920 | implicated via orthology, IEA based on EPO (Hsa)
- rpl8 (ribosomal protein L8): implicated via orthology, IEA based on RPL2A (Sce), RPL2B (Sce)
- gh1 (growth hormone 1): implicated via orthology, IEA based on GH1 (Hsa)
- smtla (somatolactin alpha): implicated via orthology, IEA based on GH1 (Hsa)
- epob (erythropoietin b): implicated via orthology, IEA based on EPO (Hsa)
- zgc:114188 (zgc:114188): implicated, TAS PMID:40015014
- rps20 (ribosomal protein S20): implicated via orthology, IEA based on RPS20 (Sce)
- rpl18 (ribosomal protein L18): implicated, TAS (zf3219) PMID:32075953
- klf1 (KLF transcription factor 1): marker via orthology, IEA based on KLF1 (Hsa)
- heatr3 (HEAT repeat containing 3): implicated via orthology, IEA based on HEATR3 (Hsa), SYO1 (Sce)
- rps26 (ribosomal protein S26): implicated via orthology, IEA based on RpS26 (Dme)
- rpl35a (ribosomal protein L35a): implicated via orthology, IEA based on RPL33A (Sce)
- rpl5a (ribosomal protein L5a): implicated, TAS PMID:26961822
- rps19 (ribosomal protein S19): implicated, IC PMID:18515656; TAS PMID:25270909; TAS PMID:32926965; 7 more | implicated via orthology, IEA based on RPS19 (Hsa)
- rpsa (ribosomal protein SA): implicated via orthology, IEA based on Rpsa (Mmu)
- rps24 (ribosomal protein S24): implicated, TAS PMID:40054062
- flvcr1 (FLVCR choline and heme transporter 1): implicated via orthology, IEA based on Flvcr1 (Mmu)
- smtlb (somatolactin beta): implicated via orthology, IEA based on GH1 (Hsa)

Further genes annotated to more specific terms (14):
rps29, rps10, tsr2, rpl27, rpl15, rps15a, rpl26, rpl35, rps17, rps27.1, rpl5b, rps7, rps27.2, rps28

Identifier: DOID:1339
Synonyms: Aase syndrome; BDS; Blackfan Diamond disease; Blackfan Diamond syndrome; chronic congenital agenerative anemia; chronic congenital aregenerative anemia
Parent terms: is a pure red-cell aplasia
Child terms with annotated genes: Diamond-Blackfan anemia 7 (1); Diamond-Blackfan anemia 6 (2); Diamond-Blackfan anemia 17 (2); Diamond-Blackfan anemia 8 (1); Diamond-Blackfan anemia 12 (1); Diamond-Blackfan anemia 5 (1); Diamond-Blackfan anemia 9 (1); Diamond-Blackfan anemia 19 (1); Diamond-Blackfan anemia 3 (1); Diamond-Blackfan anemia 10 (2); Diamond-Blackfan anemia 13 (1); Diamond-Blackfan anemia 4 (2); Diamond-Blackfan anemia 20 (1); Diamond-Blackfan anemia 11 (1); Diamond-Blackfan anemia 16 (1); Diamond-Blackfan anemia 15 with mandibulofacial dysostosis (1); Diamond-Blackfan anemia 1 (1); Diamond-Blackfan anemia 18 (1); Diamond-Blackfan anemia 14 with mandibulofacial dysostosis (1)
